GO term: co-receptor binding
Species: Rattus norvegicus
Database: Gene Ontology annotations
Description: Binding to a coreceptor. A coreceptor acts in cooperation with a primary receptor to transmit a signal within the cell.
Identifier: GO:0039706
Parent terms: is a protein binding
Aspect: molecular function
Evidence codes: IBA biological aspect of ancestor; IEA electronic annotation; ISO sequence orthology

Genes annotated directly (4):
- Dkk2 (dickkopf WNT signaling pathway inhibitor 2): enables, IBA; IEA; ISO
- Dkk3 (dickkopf WNT signaling pathway inhibitor 3): enables, IBA
- Dkk4 (dickkopf WNT signaling pathway inhibitor 4): enables, IBA
- Wnt3a (Wnt family member 3A): enables, IEA; ISO

Genes annotated directly: enables, ISO (7):
Bmp2, Bmp4, Dkk1, Hfe, Neo1, Tfr2, Wnt9b
